regulation of steroid biosynthetic process
Homo sapiens, Harmonizome dataset GO Biological Process Annotations 2023

Any process that modulates the frequency, rate or extent of the chemical reactions and pathways resulting in the formation of steroids, compounds with a 1,2,cyclopentanoperhydrophenanthrene nucleus. (Gene Ontology, GO_0050810)

Link: http://amigo.geneontology.org/amigo/term/GO_0050810
Set type: biological process
Association: gene-biological process associations from curated gene annotations
Measurement: association by literature curation

Genes (17):
- SIRT1 (sirtuin 1)
- EGR1 (early growth response 1)
- WNT4 (Wnt family member 4)
- CGA (glycoprotein hormones, alpha polypeptide)
- FSHB (follicle stimulating hormone subunit beta)
- CES1 (carboxylesterase 1)
- CYP7A1 (cytochrome P450 family 7 subfamily A member 1)
- AKR1C3 (aldo-keto reductase family 1 member C3)
- NR1H4 (nuclear receptor subfamily 1 group H member 4)
- NR5A1 (nuclear receptor subfamily 5 group A member 1)
- BMP2 (bone morphogenetic protein 2)
- NR0B1 (nuclear receptor subfamily 0 group B member 1)
- DGKQ (diacylglycerol kinase theta)
- GUCY2C (guanylate cyclase 2C)
- BMP5 (bone morphogenetic protein 5)
- FGFR4 (fibroblast growth factor receptor 4)
- ASAH1 (N-acylsphingosine amidohydrolase 1)
